Organism: Gallus gallus
Source: Gene Ontology annotations
Aspect: biological process
Evidence codes: IBA biological aspect of ancestor; IEA electronic annotation; IMP mutant phenotype; ISS sequence or structural similarity

Genes annotated directly (4):
- SYK (spleen associated tyrosine kinase): involved in, ISS; IBA
- SBNO2 (strawberry notch homolog 2): involved in, IBA; IEA
- OVOA (ovomucin subunit alpha): involved in, IMP PMID:9404068; IEA
- OVOB (ovomucin subunit beta): involved in, IMP PMID:9404068; IEA

Genes annotated directly: involved in, IEA (4):
- A0A8V0XYT6
- A0A8V0ZRJ7
- INFG (interferon gamma)
- A0A8V1A3Y0

GO term: macrophage activation involved in immune response
A change in morphology and behavior of a macrophage resulting from exposure to a cytokine, chemokine, cellular ligand, or soluble factor, leading to the initiation or perpetuation of an immune response.
Identifier: GO:0002281
Synonyms: macrophage polarization involved in immune response
Parent terms: is a leukocyte activation involved in immune response; is a macrophage activation; part of myeloid cell activation involved in immune response
